# PMC7046734-41467 2020 14931 MOESM4 ESM.xlsx-28 Common up-regulated-Gene Symbol

Organism: Homo sapiens
Source: Enrichr library Rummagene signatures
Set type: gene sets mined from supplementary tables of open-access papers
Resource: https://rummagene.com/

Labelled up (26):
GBP1 GBP2 GBP3 IFI27 IFI27L1 IFI27L2 IFI44 IFIT1 IFIT1B IFIT3 IRF7 IRF9 ISG15 LGALS3BP OAS2 PARP9 POLR2A RIGI RTP4 SP100 STAT1 TMA7 TMA7B TRIM25 USP18
USP41P

Study: PMC7046734
